Set: BS-181
Species: Homo sapiens
Database: KEA3, KinomeScan library
Content: kinases bound by a drug in KINOMEscan assays

Kinases bound (36):
ALK CDK15 CDK7 CLK1 CLK2 CLK3 CLK4 CSF1R CSNK1A1 CSNK1A1L CSNK1D CSNK1E CSNK1G3 DYRK1A DYRK1B DYRK2 FLT3 GRK7 HIPK1 HIPK4 KC1G2 KPCD1 KPCD2 KPCD3 KPCT
MAPK15 MET MINK1 MYLK PHKG1 PHKG2 RPS6KA3 SLC12A7 STK33 TTK VRK2
